Organism: Homo sapiens
Source: Enrichr library PFOCR Pathways 2023
Set type: genes read from a pathway figure of a published paper
Resource: https://pfocr.wikipathways.org/

Genes (10):
- SYK (spleen associated tyrosine kinase)
- RAF1 (Raf-1 proto-oncogene, serine/threonine kinase)
- NLRP3 (NLR family pyrin domain containing 3)
- BCL10 (BCL10 immune signaling adaptor)
- MALT1 (MALT1 paracaspase)
- RELB (RELB proto-oncogene, NF-kB subunit)
- PLCG2 (phospholipase C gamma 2)
- MAK (male germ cell associated kinase)
- CARD9 (caspase recruitment domain family member 9)
- NLK (nemo like kinase)

Gene list: PMC7279300 F2
Study: PMC7279300
